# FAD biosynthetic process

Organism: Danio rerio
Source: Gene Ontology annotations
Aspect: biological process
Evidence codes: IBA biological aspect of ancestor; IEA electronic annotation

The chemical reactions and pathways resulting in the formation of FAD, the oxidized form of flavin-adenine dinucleotide.

Genes annotated directly (1):
- flad1 (flavin adenine dinucleotide synthetase 1): involved in, IEA; IBA

Identifier: GO:0006747
Synonyms: FAD anabolism; FAD biosynthesis; FAD formation; FAD synthesis; oxidized flavin adenine dinucleotide biosynthesis; oxidized flavin adenine dinucleotide biosynthetic process
Parent terms: is a FAD metabolic process; is a flavin adenine dinucleotide biosynthetic process
